# GW574783B

Organism: Homo sapiens
Source: Probes & Drugs

Targets (7):
- AADB: biochemical pActivity 4.22
- NNT (nicotinamide nucleotide transhydrogenase): inhibitor; biochemical pActivity 5.92
- ERBB2 (erb-b2 receptor tyrosine kinase 2): biochemical pActivity 7.66
- HSP90B1 (heat shock protein 90 beta family member 1): inhibitor; biochemical pActivity 5.77
- MTHFD1 (methylenetetrahydrofolate dehydrogenase, cyclohydrolase and formyltetrahydrofolate synthetase 1): inhibitor; biochemical pActivity 5.71
- EGFR (epidermal growth factor receptor): biochemical pActivity 7.75
- AGK (acylglycerol kinase): inhibitor; biochemical pActivity 5.71
